positive regulation of flagellated sperm motility involved in capacitation (GO:0060474)
Homo sapiens, miEAA, GO Annotations indirect mature

microRNAs (51):
- hsa-miR-5579-3p
- hsa-miR-4770
- hsa-miR-6806-3p
- hsa-miR-8055
- hsa-miR-640
- hsa-miR-4309
- hsa-miR-127-5p
- hsa-miR-564
- hsa-miR-150-5p
- hsa-miR-4430
- hsa-miR-4638-5p
- hsa-miR-4635
- hsa-miR-122-5p
- hsa-miR-130a-3p
- hsa-miR-6514-5p
- hsa-miR-454-3p
- hsa-miR-301b-3p
- hsa-miR-106a-3p
- hsa-miR-129-5p
- hsa-miR-3124-3p
- hsa-miR-1289
- hsa-miR-4539
- hsa-miR-3198
- hsa-miR-500b-3p
- hsa-miR-504-3p
- hsa-miR-4315
- hsa-miR-4790-5p
- hsa-miR-8079
- hsa-miR-150-3p
- hsa-miR-6879-3p
- hsa-miR-183-5p
- hsa-miR-1245a
- hsa-miR-26b-5p
- hsa-miR-4749-3p
- hsa-miR-1307-3p
- hsa-miR-7843-3p
- hsa-miR-4708-5p
- hsa-miR-4534
- hsa-miR-4294
- hsa-miR-4295
- hsa-miR-5197-5p
- hsa-miR-3928-5p
- hsa-miR-518a-3p
- hsa-miR-3652
- hsa-miR-143-3p
- hsa-miR-6088
- hsa-miR-301a-3p
- hsa-miR-8082
- hsa-miR-3666
- hsa-miR-130b-3p
- hsa-miR-3135b
